autosomal dominant keratitis-ichthyosis-deafness syndrome
Rattus norvegicus, Rat Genome Database disease ontology annotations

A syndrome characterized by congenital deafness, keratopachydermia and constrictions of fingers and toes that has material basis in heterozygous mutation in the GJB2 gene on chromosome 13q.

Identifier: DOID:0060871
Synonyms: AUTOSOMAL DOMINANT KERATITIS-ICHTHYOSIS-HEARING LOSS SYNDROME; autosomal dominant KID syndrome; keratitis, ichthyosis, and deafness (KID) syndrome; KID syndrome
Parent terms: is a autosomal dominant keratitis; is a Keratitis-Ichthyosis-Deafness Syndrome
Evidence codes: ISO sequence orthology; ISS sequence or structural similarity

Genes annotated directly (1):
- Gjb2 (gap junction protein, beta 2): ISO from CTD; ISO from OMIM; ISO from ClinVar PMID:10049954; 9 more
